# Small Cajal body-specific RNAs (SCARNA)

Organism: Homo sapiens
Source: HGNC gene groups

Small Cajal body-specific RNAs (scaRNAs) are a class of small nucleolar RNAs (snoRNAs) that specifically localise to the Cajal body, a nuclear organelle involved in the biogenesis of small nuclear ribonucleoproteins (snRNPs or snurps). ScaRNAs guide the modification ( methylation and pseudouridylation ) of RNA polymerase II transcribed spliceosomal RNAs U1, U2, U4, U5 and U12.  The first scaRNA identified was U85. It is unlike typical snoRNAs in that it is a composite CACA box snoRNAs and can guide both pseudouridylation and 2'-O-methylation. Not all scaRNAs are composite C/D and H/ACA box snoRNA and most scaRNAs are structurally and functionally indistinguishable from snoRNAs, directing ribosomal RNA (rRNA) modification in the nucleolus.

Members (27):
- SCARNA8 (small Cajal body-specific RNA 8)
- SCARNA7 (small Cajal body-specific RNA 7)
- SCARNA18 (small Cajal body-specific RNA 18)
- SCARNA23 (small Cajal body-specific RNA 23)
- SCARNA11 (small Cajal body-specific RNA 11)
- SCARNA21 (small Cajal body-specific RNA 21)
- SCARNA18B (small Cajal body-specific RNA 18B)
- SCARNA4 (small Cajal body-specific RNA 4)
- SCARNA13 (small Cajal body-specific RNA 13)
- SCARNA16 (small Cajal body-specific RNA 16)
- SCARNA10 (small Cajal body-specific RNA 10)
- SCARNA3 (small Cajal body-specific RNA 3)
- SCARNA27 (small Cajal body-specific RNA 27)
- SCARNA1 (small Cajal body-specific RNA 1)
- SCARNA5 (small Cajal body-specific RNA 5)
- SCARNA9 (small Cajal body-specific RNA 9)
- SCARNA17 (small Cajal body-specific RNA 17)
- SCARNA12 (small Cajal body-specific RNA 12)
- SCARNA14 (small Cajal body-specific RNA 14)
- SCARNA20 (small Cajal body-specific RNA 20)
- SCARNA28 (small Cajal body-specific RNA 28)
- SCARNA26B (small Cajal body-specific RNA 26B)
- SCARNA6 (small Cajal body-specific RNA 6)
- SCARNA15 (small Cajal body-specific RNA 15)
- SCARNA26A (small Cajal body-specific RNA 26A)
- SCARNA2 (small Cajal body-specific RNA 2)
- SCARNA22 (small Cajal body-specific RNA 22)

Identifier: HGNC group 847
Parent terms: subgroup of Small nucleolar RNAs
